Organism: Mus musculus
Source: miEAA, GO Annotations indirect mature

microRNAs (10):
mmu-miR-1896, mmu-miR-3082-5p, mmu-miR-324-3p, mmu-miR-329-3p, mmu-miR-340-5p, mmu-miR-362-3p, mmu-miR-466q, mmu-miR-592-5p, mmu-miR-669n, mmu-miR-7b-5p

microRNA set: protein sulfation (GO:0006477)
